# aseptic meningitis

Organism: Rattus norvegicus
Source: Rat Genome Database disease ontology annotations
Evidence codes: ISO sequence orthology

A meningitis that is characterized by meningeal inflammation not caused by an identifiable bacterial pathogen in the cerebrospinal fluid. A large majority of them are caused by enteroviruses.

Genes annotated directly (2):
- Alb (albumin): ISO from CTD PMID:5108595
- Il6 (interleukin 6): ISO from CTD PMID:10888991

Identifier: DOID:12157
Synonyms: acute aseptic meningitis
Parent terms: is a meningitis
